Organism: Mus musculus
Source: Mouse Genome Informatics, Mammalian Phenotype annotations of single-gene genotypes

Genes whose perturbation gives this phenotype (2):
- Pomc (pro-opiomelanocortin-alpha): Pomc<tm1Low>/Pomc<tm1Low> PMID:16887279
- Adipoq (adiponectin, C1Q and collagen domain containing): Adipoq<tm1Ish>/Adipoq<tm1Ish> PMID:23684624

Phenotype: increased urine adrenaline level
an increased amount of adrenaline in the urine compared to the normal state
Identifier: MP:0030770
Synonyms: elevated urinary epinephrine; increased urine epinephrine level
Parent terms: is a increased adrenaline level; is a increased urine catecholamine level
